Relations of Homo sapiens ZNF865 in curated interaction databases, through Pathway Commons

ZNF865 interacts with ABT1 (BioGRID) [PMID 33961781]; ANKS3 (BioGRID) [PMID 33961781]; CACNG5 (IntAct/BioGRID) [PMID 28514442, 33961781]; CCDC136 (IntAct/BioGRID) [PMID 28514442, 33961781]; CCDC140 (BioGRID) [PMID 33961781]; CIC (BioGRID) [PMID 29844126]; CLEC11A (IntAct/BioGRID) [PMID 28514442, 33961781]; CUL9 (BioGRID) [PMID 33961781]; EIF2B5 (BioGRID) [PMID 33961781]; FBLN2 (BioGRID) [PMID 33961781]; FBLN5 (BioGRID) [PMID 33961781]; FTL (BioGRID) [PMID 33961781]; KAZALD1 (BioGRID) [PMID 33961781]; KCNA4 (BioGRID) [PMID 33961781]; KRT40 (BioGRID) [PMID 33961781]; KRT83 (BioGRID) [PMID 33961781]; LDLRAD1 (BioGRID) [PMID 33961781]; LTBP2 (BioGRID) [PMID 33961781]; LTBR (IntAct/BioGRID) [PMID 26186194, 28514442, 33961781]; LURAP1 (BioGRID) [PMID 33961781]; MCC (BioGRID) [PMID 33961781]; MRFAP1L1 (BioGRID) [PMID 33961781]; MRPS25 (BioGRID) [PMID 33961781]; NANOG (BioGRID) [PMID 26687479]; NOTCH2 (BioGRID) [PMID 33961781].
ZNF865 interacts with NXF2 (IntAct/BioGRID) [PMID 28514442, 33961781]; NXF2B (IntAct/BioGRID) [PMID 28514442, 33961781]; OASL (BioGRID) [PMID 33961781]; P4HA2 (BioGRID) [PMID 33961781]; PIPSL (BioGRID) [PMID 33961781]; PNMA2 (BioGRID) [PMID 33961781]; POU5F1 (BioGRID) [PMID 26687479]; PRR3 (BioGRID) [PMID 33961781]; RPL13 (BioGRID) [PMID 33961781]; RPL17 (BioGRID) [PMID 33961781]; RPL28 (IntAct/BioGRID) [PMID 28514442, 33961781]; RPL4 (BioGRID) [PMID 33961781]; RSBN1 (IntAct/BioGRID) [PMID 28514442]; SIRT6 (IntAct/BioGRID) [PMID 28514442]; TEX19 (BioGRID) [PMID 33961781]; TEX28 (IntAct/BioGRID) [PMID 28514442, 33961781]; TEX28P1 (IntAct/BioGRID) [PMID 28514442, 33961781]; TEX28P2 (IntAct/BioGRID) [PMID 28514442, 33961781]; TNFRSF19 (IntAct/BioGRID) [PMID 28514442, 33961781]; TNFRSF1A (IntAct/BioGRID) [PMID 28514442, 33961781]; TOP3B (BioGRID) [PMID 35748872]; TRIM23 (BioGRID) [PMID 35844135]; VIRMA (BioGRID) [PMID 29507755]; ZNF169 (IntAct/BioGRID) [PMID 28514442, 33961781].